FEV (FEV transcription factor, ETS family member)
Homo sapiens, ChEA3 tissue library, all tissues

Content: genes co-expressed with the factor in samples of this tissue

Co-expressed genes (300):
PHF2P2, FAM197Y7, RASSF10, AC064836.3, EIF3LP3, ARHGDIG, PRCD, CHGB, GCG, FAM221B, SLC6A4, FAM197Y9, TM4SF4, TTR, CLHC1, RP11-561C5.4, CRYBA2, TRAPPC13P1, PTPRN, AC092610.12, FAM197Y3, HEPACAM2, PCSK2, RP11-128B16.5, CYSTM1,
SCG5, SERTM1, MTERF1, RP11-578F21.3, RP11-484L7.2, SYNGR4, SSR4, CPE, UCN3, GSTT2, CFC1, RFX6, PCMTD1P2, RP11-1021N1.1, PEMT, TMEM176B, RP11-1070B7.3, ELL2, HTR1B, RIN2, CEP164P1, AC000095.9, DACH1, NAA20, RIMBP2,
GPX3, RP11-385J1.3, ARFGEF3, SERPINI1, RAB6D, SPACA6, RGS4, SCGB2A1, GC, RAB3B, ODAD4, CNTN1, GCH1, TMED4, SCG2, RNASEK, PTPRN2, QPCT, ANKUB1, EGR4, BEX2, AKAIN1, PCDHAC1, PAPSS2, ELAPOR1,
RALYL, FTLP10, FXYD6-FXYD2, KCNH6, BEX1, LOXL4, AMER3, TMEM260, SLC18A1, ERLN, SEC11C, TMEM61, SLC30A8, ZDHHC2, PHKG1, HMGCLL1, ZC3HAV1L, FBXO33, MIA2, GLS, ZNF425, CPNE8, GPR119, SCGN, SMIM22,
PALM2AKAP2, FAM106A, AC005176.2, PDK4, NKX2-2, RP11-762I7.5, LRGUK, FOXA2, RP11-475E11.9, TMEM236, SLC39A4, SLC41A2, ANAPC13, NYAP2, CBX6, PRXL2C, AOC4P, ISL1, FAR2P2, NEURL1, WNT4, NEUROD1, KCNA5, ZNF239, TUSC3,
MTATP6P27, HTR1F, LMX1B, MPV17, BTD, HBD, AACSP1, SLC16A12, KCNK16, PGCKA1, CADPS, FAP, BEND3P1, SLC5A2, UBE2L5, IRX2, ALDH1A1, POU2AF3, PARM1, RPSAP26, KRTAP5-4, RIPPLY2, PLCE1, RNASEK-C17orf49, SLC7A14,
AHCYP2, DYNLT3, SCG3, GTF2IRD2B, HTR1A, CD99, SLC7A2, CCDC184, UFC1, SAR1B, FDPSP3, DNAJC12, ACVR1C, CGRRF1, ZDHHC21, OPA3, SACK1F, PCDHB4, LMBRD1, ZBTB41, ADO, RP11-460G11.2, ARL3, RAB3C, CACNB2,
CCDC167, LRRC53, TTC8, PDE3B, GABARAP, F10, MTRES1, TMEM59, SLC68A1, ENPP2, INO80D, GPR142, BP-2171C21.4, SLC38A4, MTMR7, NDUFB3, SIM1, DDX25, OTOGL, MPC2, KLHL3, ICA1, FAM167A, PCDH17, SLC29A4,
GNE, CFC1B, TOM1L1, HCRTR2, CYP4V2, COX17, SMIM31, PRKAR2A, NPAS4, CEP126, ERO1B, INSM1, GPR42, FXNP2, P4HTM, IRX2-DT, RBM44, CNNM1, SEC22B, MBOAT4, ZBTB40, RAB6C, COA3, CSGALNACT1, KCNMB2,
USP45, SAMD12, KCNIP1, CCDC74BP1, MOB1B, CNPY1, LGALSL, DDC, BEX4, TENT5A, POU2AF2, TMEM17, ARX, MRLN, SLC7A8, MCOLN3, EGR1, METTL3, SSTR3, PRPH2, GAREM2, CFAP97D1, RIC3, PDZK1, THAP5,
PTEN, SERAC1, FMC1, ARHGAP1, OCLN, EIF5AP2, MAFB, KCNJ6, PMS2P2, LRRIQ1, ZNF788P, RPGRIP1L, FAM110B, NPY2R, ANKRD65, ZNF883, ADGRF2P, ARMC12, RP11-161H23.10, NR0B1, PPY, PIGP, USH1C, RP1-296G17.3, SHC1P2,
PAK3, DYNC1I1, ASXL3, SSX2IP, ELAVL4, TMEM176A, ANKRD30B, PAPPA2, FAM174B, FMO9P, MORN3, FGF12, SYT17, PTPRT, CXXC4, G6PC2, SLC36A4, TRMT10B, PRLHR, DNAAF6, CRYBB2P1, GRAMD4P3, AF196972.4, AGFG2, DPM3
